# DUXA (double homeobox A)

Organism: Homo sapiens
Source: ChEA3 tissue library, innate immunity
Content: genes co-expressed with the factor in samples of this tissue

Co-expressed genes (300):
RP11-5P18.1, RPS15AP10, OR5T1, BOLA3P2, CTC-394G3.1, CTB-55P19.1, RP11-175I17.6, KLF2P1, RP11-261B23.2, FAM25EP, AP000445.1, RP11-397G17.1, RP5-860F19.8, RP13-580B18.1, RP11-96C23.12, RP11-118B18.3, DUX4L18, CTD-2186M15.1, MTND2P6, SETP16, TMEM202, SETP22, RP13-395E19.4, FTH1P24, RP11-49C9.2,
SUDS3P1, ANKK1, NOX1, RP3-425C14.6, ZAR1L, MRPS10P1, TTLL13, SI, RP4-675G8.3, RAP1AP, RPL23AP97, RP11-727A23.1, RP11-231C14.6, AC243756.1, PRR9, RP11-1378G18.1, RAB6D, WFDC2, APOBEC2, SACK1E, RPL7P7, ZNF28, RP11-114G11.3, TPTE2P1, AC007919.18,
HMGB3P20, RP11-79D8.2, RP11-411B10.4, AC067945.3, MTND4P14, ATE1OSP, HSPA8P14, RP11-157K17.5, XXBAC-BPG111L9.11, RLIMP1, SUMO2P8, ZSCAN4, NPM1P29, SUCLG2P2, NPM1P35, C10orf71, TMEM53, KCNT1, MTND5P14, RPS21P4, AC068522.4, ASPG, GTF3C3, RP11-745A24.1, CYB561D1,
LDLRAD1, AC005752.10, RARS2, POT1, THAP8, EMCN, METTL16, FMO1, RP11-606M12.1, PPIAP33, RP11-1134I14.2, CYP11A1, MALRD1, H2AZP1, TMPPE, COX4I1P2, CC2D2B, ADAM20, DND1, RP11-407P15.1, RP11-259G18.3, ZNF79, PPL, RP11-23J9.7, HNRNPA3P9,
PRH1, RP11-548K23.11, RPSAP8, ABCA17P, HNRNPKP1, ZNF90P1, CTC-454I21.3, RP11-621K7.1, ZNF223, FANCD2OS, TMEM135, SGK2, POU6F1, PLA2G4F, RP11-15J10.8, KTI12, ADAM1B, ARMH3, RP11-686D22.7, FGD5P1, SPATA31C1, CCDC74BP1, RPL35AP21, TMEM14EP, AFG1L,
OCLM, GPATCH1, HLF, OLAH, ZNF674, ZKSCAN3, AKR1D1, COX20P2, LRRC43, AC005300.5, SPDYE10, PPIAP2, NPPA, ABCC2, AC012513.4, RP11-531F16.3, SCGB1A1, LIPM, TAT, MITD1, RP11-526D8.11, RP5-1022E24.6, STAG3L4, LINC00680, PAOX,
ZNF567, COQ10A, PALM3, CFL1P1, ZKSCAN4, RPL23AP55, YBX1P4, OR13I1P, PARP11, KIFBP, ASLP1, CMTR2, AC005077.14, RP11-483G21.3, XPC, TAF2, CTD-2124B8.2, IL40, CTD-2651B20.5, RP11-700F16.2, MTND2P12, ZNF624, ASH2L, FDPSP6, RP11-383G10.3,
GIMAP8, CSTF2, RP11-756P10.3, FBXO4, NUBP1, PABPC1P4, RP11-346I3.2, MLANA, C19orf44, AC009977.1, SOX7, RP11-638I2.10, KCNH6, ZNF391, GUSBP1, RP11-1094M14.8, C8orf74, NR1I3, RP4-539M6.19, RP11-6B6.3, PRPF39, C16orf82, RP11-775L16.1, RP11-760D2.12, AC009945.4,
CTD-2195M18.2, OR52M1, OR1S1, OR5D14, MTCO2P3, OR4K17, NDUFA5P3, OR2X1P, CTD-3233P19.7, RP11-70K10.2, AC016694.2, HMGN2P30, RPS27P22, AC010086.1, SLC25A15P3, RP11-526K21.2, HLA-Z, RP5-892G5.2, ZNF705B, NACAP7, ZNF29P, NPY6RP, RP11-263C24.3, RP11-106D4.3, TRAV18,
EVX1, CYMP, IGHV3-11, CLK3P2, DUX4L16, POM121L6P, NDUFB4P8, GTF2IP6, AC141272.1, RP11-562A8.1, RP11-777F6.3, RP11-322D14.1, SEC14L4, TMEM256P2, CARM1LP, RP11-49K24.5, C6orf58, CIMIP2C, KRTAP5-4, KRT8P3, ZDHHC20P4, FMR1NB, HMGB1P45, TAS2R43, HPR,
RNF138P1, CIAPIN1P, POM121L14P, RP11-361M10.3, CTC-451P13.1, RP11-883G10.1, TAS1R3, SPATA1, RPL31P52, RP11-430H12.2, GNB1L, RP11-157F20.1, C10orf143, AC019181.3, RP11-403I13.10, HOXA4, GTF2IP2, AL513412.1, AC006946.12, DMBT1, AC008746.5, RP11-280O24.3, CHST14, IGLV1-47, RP11-69L16.5,
POU5F1P4, TMPRSS7, AC005086.3, TRGV3, PRORY, RP11-723O4.3, RPSAP43, RP11-173E2.1, GGACT, RP11-344P13.3, RP11-792A8.3, CAPN13, PFN4, CFAP70, RMC1, RP11-532F6.2, RHOQP1, RNY4P13, RAB20, RNF32, DQX1, CTA-351J1.1, RP11-687F6.4, TBX1, ATP8A2P3
